Organism: Arabidopsis thaliana
Source: Gene Ontology annotations
Aspect: biological process
Evidence codes: IBA biological aspect of ancestor

Genes annotated directly: involved in, IBA (7):
AT1G60080, AT2G07110, AT3G46210, CER7, RRP41, RRP41L, RRP45a

Further genes annotated to more specific terms (2):
MAGO, EMB2763

GO term: nuclear mRNA surveillance
A process that identifies and degrades defective or aberrant mRNAs within the nucleus.
Identifier: GO:0071028
Synonyms: nuclear aberrant mRNA catabolic process; nuclear mRNA quality control
Parent terms: is a nuclear-transcribed mRNA catabolic process; is a nuclear RNA surveillance
Child terms with annotated genes: nuclear mRNA surveillance of spliceosomal pre-mRNA splicing (1); nuclear mRNA surveillance of mRNA 3'-end processing (1)
